sulfide:quinone oxidoreductase activity
Dictyostelium discoideum, Gene Ontology annotations

Catalysis of the reaction: H2S (hydrogen sulfide) + a quinone = S0 (sulfane sulfur) + a hydroquinone.

Identifier: GO:0070224
Synonyms: sulfide-quinone reductase activity; sulphide:quinone oxidoreductase activity
Parent terms: is a oxidoreductase activity, acting on a sulfur group of donors, quinone or similar compound as acceptor
Aspect: molecular function
Evidence codes: IBA biological aspect of ancestor; IEA electronic annotation

Genes annotated directly (1):
- sqrdl (hypothetical protein): enables, IBA; IEA
